# phospholipase C-activating G protein-coupled receptor signaling pathway

Organism: Gallus gallus
Source: Gene Ontology annotations
Aspect: biological process
Evidence codes: IBA biological aspect of ancestor; IEA electronic annotation; ISS sequence or structural similarity

A G protein-coupled receptor signaling pathway in which the signal is transmitted via the activation of phospholipase C (PLC) and a subsequent increase in the intracellular concentration of inositol trisphosphate (IP3) and diacylglycerol (DAG). IP3 regulates the opening of calcium channels in intracellular calcium store, leading to the release of calcium into the cytosol. Calcium and DAG activate protein kinase C (PKC), which in turn activates downstream effectors.

Genes annotated directly (2):
- P2RY1 (purinergic receptor P2Y1): involved in, IEA; ISS; IBA
- TGM2 (transglutaminase 2): involved in, IBA; IEA; ISS

Genes annotated directly: involved in, IEA (44):
A0A8V0Z118, DGKB, ADGRG1, DGKH, DGKE, PLCB2, GPR55, ORAI1, AGTR1, DGKI, PLCH2, GRM1, PLCE1, OXTR, LOC428277, ANO1, P2RY2, ADGRG2, GNG13, GPR4, DGKK, GPR143, PLCD1, DGKG, FFAR4,
OPN4, P2RY6, NPS, MCHR1, DGKD, CASR, DGKA, OPRL1, GNA14, MC1R, DGKZ, PTH1R, TAAR1, CCKBR, AVPR1B, PLCB1, PTAFR, GALR2, DGKQ

Genes annotated directly: involved in, IBA (12):
- LOC415616 (ras GTPase-activating-like protein IQGAP1-like)
- ITPR2 (inositol 1,4,5-trisphosphate receptor type 2)
- TRHR (thyrotropin releasing hormone receptor)
- CMKLR1 (chemerin chemokine-like receptor 1)
- A0A8V0XCU2
- PRKD1 (protein kinase D1)
- ITPR3 (inositol 1,4,5-trisphosphate receptor type 3)
- C3AR1 (complement C3a receptor 1)
- LOC427665
- ADRA1D (adrenoceptor alpha 1D)
- PRKD3 (protein kinase D3)
- GPR139 (G protein-coupled receptor 139)

Genes annotated directly: involved in, IBA; IEA (6):
- A0A8V0Z6Z5
- ADRA1B (adrenoceptor alpha 1B)
- ITPR1 (inositol 1,4,5-trisphosphate receptor type 1)
- LHCGR (luteinizing hormone/choriogonadotropin receptor)
- NMUR1 (neuromedin U receptor 1)
- NMUR2 (neuromedin U receptor 2)

Further genes annotated to more specific terms (7):
- ACTN2 (actinin alpha 2)
- ADRA2A (adrenoceptor alpha 2A)
- CHRM3 (cholinergic receptor muscarinic 3)
- DRD4 (dopamine receptor D4)
- E1BVU0
- GRM5 (glutamate receptor, metabotropic 5)
- PRKCB (protein kinase C beta)

Identifier: GO:0007200
Synonyms: G protein signaling, coupled to IP3 second messenger (phospholipase C activating); G protein signalling, coupled to IP3 second messenger (phospholipase C activating); G-protein coupled receptor signaling pathway coupled to IP3 second messenger; G-protein signaling, coupled to IP3 second messenger (phospholipase C activating); G-protein signalling, coupled to IP3 second messenger (phospholipase C activating); phospholipase C-activating G-protein coupled receptor signaling pathway
Parent terms: is a G protein-coupled receptor signaling pathway
Child terms with annotated genes: phospholipase C-activating G protein-coupled glutamate receptor signaling pathway (2); phospholipase C-activating G protein-coupled acetylcholine receptor signaling pathway (4); phospholipase C-activating dopamine receptor signaling pathway (2); phospholipase C-activating adrenergic receptor signaling pathway (1); phospholipase C-activating angiotensin-activated signaling pathway (3)
